SUMO-ubiquitin ligase activity
Candida dubliniensis CD36, Gene Ontology annotations

Isoenergetic transfer of SUMO from one protein to an existing ubiquitin chain via the reaction X-ubiquitin + Y-ubiquitin = Y-ubiquitin-ubiquitin + X, where both the X-ubiquitin and Y-ubiquitin-ubiquitin linkages are thioester bonds between the C-terminal glycine of ubiquitin and a sulfhydryl side group of a cysteine residue.

Identifier: GO:0140082
Parent terms: is a SUMO ligase activity
Aspect: molecular function
Evidence codes: IEA electronic annotation

Genes annotated directly (1):
- CD36_80280 (SUMO-targeted ubiquitin ligase complex subunit): enables, IEA
